Abnormal Nasal Cavity Morphology MP:0002237
Mus musculus, Enrichr library MGI Mammalian Phenotype Level 4 2024

Set type: genes associated with a phenotype
Resource: http://www.informatics.jax.org/

Genes (26):
Aldh1a3, Atp11a, Cert1, Cfap206, Csgalnact1, Dhcr7, E2f4, Eda, Ehbp1l1, Gli3, Gsc, Hesx1, Hhat, MORC2, Otx2, Pax6, Psph, Rpgrip1l, Rpl38, Sfn, Sh3pxd2a, Six1, Tcof1, Vax1, Zeb1,
Zfp423
